# Middle East respiratory syndrome-related coronavirus nsp5 protein (gene: orf1ab)

Organism: Homo sapiens
Source: Enrichr library Virus-Host PPI P-HIPSTer 2020
Set type: human proteins that interact, or are predicted to interact, with a virus or viral protein
Resource: http://phipster.org/

Genes (16):
ATM, BRCA1, FN1, GRB2, ISG15, ITGA4, SRC, STAT1, STAT3, UBB, YWHAB, YWHAE, YWHAG, YWHAH, YWHAQ, YWHAZ
